Set: abnormal spatial working memory
Species: Mus musculus (genes given as human orthologs)
Database: Harmonizome dataset MPO Gene-Phenotype Associations
Description: anomaly in the ability to spontaneously process spatial location information in order to navigate or perform other behavior using such location cues, without previous encounters or training at that location (Mammalian Phenotype Ontology, MP_0008428)
Link: http://www.informatics.jax.org/searches/Phat.cgi?id=MP:0008428
Set type: phenotype
Association: gene-phenotype associations from phenotyping studies of knockout mice
Measurement: association by various assays depending on phenotype

Genes (47):
ADRA1D, ADRA2C, APOE, ARL6IP5, ATXN1, BACE1, CERS1, CHRNA7, DCDC2, DGCR8, DGKB, DISC1, DLG4, EIF4H, FOXB1, GDI1, GRIA4, GRM7, HPRT1, IDS, ITM2B, KALRN, KCNH3, LDLR, LNPEP,
LRRTM1, MAP2K7, MAPT, NQO2, NRDC, NTRK2, OTC, PTPRZ1, RPS7, SHANK1, SLC6A1, SORCS3, SPRED1, SRGAP3, STX1A, SYNGAP1, TANC1, TBX1, TLR3, TUBA1A, WWC1, ZIC2
